# JKAMP

Organism: Homo sapiens
Source: Harmonizome dataset Pathway Commons Protein-Protein Interactions
Set type: interacting protein
Association: protein-protein associations from low-throughput or high-throughput protein-protein interaction data
Measurement: association by data aggregation

JNK1/MAPK8-associated membrane protein.  (NCBI Entrez Gene Database, 51528)

Genes (10):
ADRB2, CFTR, HNF4A, MAPK8, PSMC3, PSMC6, PSMD2, PTGDR2, RNF5, UBC

Link: http://www.ncbi.nlm.nih.gov/gene/51528
